SCFD2 (Homo sapiens): relations recorded in MSigDB transcription factor motif sets

SCFD2 has its expression controlled by CREB1; ELK1; ESRRA; HNF4A; MEIS1; MYC; MYCN.